# Morquio syndrome A

Organism: Homo sapiens
Source: Enrichr library Rare Diseases GeneRIF ARCHS4 Predictions
Set type: genes associated with a disease
Resource: https://www.ncbi.nlm.nih.gov/gene/about-generif

Genes (200):
A1CF, ABCD1, ACP2, ACP5, ADAM9, ANPEP, ANXA5, APLP2, APOL2, ARHGAP1, ARHGAP18, ARPC4, ASAH1, ATP6AP2, ATP6V0D1, ATP6V0E1, ATP6V1B2, ATRN, B4GALT1, BCAP31, C2, C3AR1, CALU, CAPG, CD14,
CD163, CD59, CD63, CD68, CD84, CD99, CHGB, COLGALT1, CPE, CPQ, CREB3L2, CRYL1, CTBS, CTSA, CTSB, CTSD, CTSL, CTSZ, CXCL16, CYP27A1, CYSTM1, DAB2, DNAJC3, DRAM1, DUSP3,
DYNLT3, ECM1, ELL2, EMILIN2, ENG, ENPP2, F10, FAM114A1, FAM20C, FAP, FCER1G, FCGRT, FKBP9, FN1, FNDC3B, FTL, FUCA1, FUCA2, GAA, GBA1, GCG, GK, GLMP, GM2A, GNS,
GRN, HEXA, HEXB, HMOX1, HNMT, HSD17B14, HSD3B7, ICAM1, IFI30, IFNGR2, IL10RB, IL13RA1, IL1R1, IRAK2, ITM2B, ITPRIPL2, KCNJ5-AS1, KDELR3, LACC1, LACTB, LAMP1, LAMP2, LEPROT, LGMN, LHFPL2,
LILRB4, LILRB5, LRP1, LRP10, MAFB, MAN1A1, MAN2B1, MAN2B2, MAPK13, MCOLN1, MFSD1, MGAT1, MMP14, MVP, NAGLU, NCEH1, NEU1, NFE2L2, NINJ1, NOMO2, NPC1, NPC2, NPL, NPTN, NUCB1,
P2RX4, P4HA2, PAPSS2, PDCD1LG2, PIGT, PKD2L1, PLA2G7, PLAUR, PLD3, PLEKHO2, PLOD1, PLOD2, PRND, PRXL2C, PSAP, PXDC1, QPCT, RAB7B, RCN3, REEP3, RIN2, RNASEK, RNF128, RP11-407N17.3, S100A11,
SCARB2, SCG5, SCP2, SCPEP1, SEC22B, SEC23A, SEC24D, SELENOP, SERINC3, SERPINA1, SFXN3, SGSH, SIRPA, SLC15A3, SLC17A5, SLC26A11, SLC35F5, SLC36A1, SLC43A2, SLC7A7, SMPD1, SMPDL3A, SNX33, SPHK1, SPOCD1,
SPSB1, SQOR, SQSTM1, STAT2, SUMF2, SUSD6, TGFBI, TGOLN2, TIMP2, TM4SF4, TMBIM1, TMBIM6, TMED4, TMEM127, TMEM176B, TMEM263, TMEM37, TMEM51, TMEM59, TNS3, TOM1, TPP1, TTR, VAMP3, VSIG4
